# Cystinuria

Organism: Homo sapiens
Source: Harmonizome dataset DISEASES Text-mining Gene-Disease Association Evidence Scores 2025
Set type: disease
Association: gene-disease associations from automated text-mining of biomedical literature
Measurement: association by text-mining

An amino acid metabolic disorder that involves the formation of cystine stones in the kidneys, ureter, and bladder. (Human Disease Ontology, DOID_9266)

Genes (145):
- SLC7A9 (solute carrier family 7 member 9)
- SLC3A1 (solute carrier family 3 member 1)
- PREPL (prolyl endopeptidase like)
- SLC7A13 (solute carrier family 7 member 13)
- SLC3A2 (solute carrier family 3 member 2)
- SLC7A7 (solute carrier family 7 member 7)
- PPM1B (protein phosphatase, Mg2+/Mn2+ dependent 1B)
- AGXT (alanine--glyoxylate aminotransferase)
- CAMKMT (calmodulin-lysine N-methyltransferase)
- APRT (adenine phosphoribosyltransferase)
- SLC7A10 (solute carrier family 7 member 10)
- HOGA1 (4-hydroxy-2-oxoglutarate aldolase 1)
- GRHPR (glyoxylate and hydroxypyruvate reductase)
- CLCN5 (Cl-/H+ antiporter 5)
- SLC34A1 (solute carrier family 34 member 1)
- SLC7A6 (solute carrier family 7 member 6)
- SLC7A11 (solute carrier family 7 member 11)
- SLC6A19 (solute carrier family 6 member 19)
- P3H3 (prolyl 3-hydroxylase 3)
- CLDN16 (claudin 16)
- SLC2A9 (solute carrier family 2 member 9)
- UMOD (uromodulin)
- SLC7A14 (solute carrier family 7 member 14)
- SLC7A5 (solute carrier family 7 member 5)
- SLC26A1 (solute carrier family 26 member 1)
- CEP89 (centrosomal protein 89)
- CTNS (cystinosin, lysosomal cystine transporter)
- OCRL (OCRL inositol polyphosphate-5-phosphatase)
- CASR (calcium sensing receptor)
- SHROOM3 (shroom family member 3)
- ATP6V1B1 (ATPase H+ transporting V1 subunit B1)
- SLC15A1 (solute carrier family 15 member 1)
- SLC34A3 (solute carrier family 34 member 3)
- CYP24A1 (cytochrome P450 family 24 subfamily A member 1)
- SLC7A8 (solute carrier family 7 member 8)
- PREP (prolyl endopeptidase)
- MOCOS (molybdenum cofactor sulfurase)
- LRP2 (LDL receptor related protein 2)
- CUBN (cubilin)
- CLDN19 (claudin 19)
- TMEM60 (transmembrane protein 60)
- CLDN14 (claudin 14)
- CLTRN (collectrin, amino acid transport regulator)
- ZNF446 (zinc finger protein 446)
- SLC22A12 (solute carrier family 22 member 12)
- PTH (parathyroid hormone)
- SLC4A1 (solute carrier family 4 member 1 (Diego blood group))
- SLC38A6 (solute carrier family 38 member 6)
- ADSL (adenylosuccinate lyase)
- SLC13A2 (solute carrier family 13 member 2)
- SLC6A14 (solute carrier family 6 member 14)
- METTL2B (methyltransferase 2B, tRNA N3-cytidine)
- NAT8 (N-acetyltransferase 8 (putative))
- TRPV5 (transient receptor potential cation channel subfamily V member 5)
- SPP1 (secreted phosphoprotein 1)
- SLC1A1 (solute carrier family 1 member 1)
- TSPAN16 (tetraspanin 16)
- SLC12A1 (solute carrier family 12 member 1)
- ATP6V0A4 (ATPase H+ transporting V0 subunit a4)
- PHC3 (polyhomeotic homolog 3)
- SBSPON (somatomedin B and thrombospondin type 1 domain containing)
- AMBP (alpha-1-microglobulin/bikunin precursor)
- HGD (homogentisate 1,2-dioxygenase)
- SLC12A3 (solute carrier family 12 member 3)
- PRCD (photoreceptor disc component)
- SLC28A1 (solute carrier family 28 member 1)
- SLC26A6 (solute carrier family 26 member 6)
- WDR37 (WD repeat domain 37)
- ALB (albumin)
- PLAAT2 (phospholipase A and acyltransferase 2)
- TXNDC17 (thioredoxin domain containing 17)
- SLC17A3 (solute carrier family 17 member 3)
- SLC17A1 (solute carrier family 17 member 1)
- ATP7B (ATPase copper transporting beta)
- SLC38A8 (solute carrier family 38 member 8)
- SLC6A9 (solute carrier family 6 member 9)
- SLC1A5 (solute carrier family 1 member 5)
- NPHS1 (NPHS1 adhesion molecule, nephrin)
- SLC1A4 (solute carrier family 1 member 4)
- IQCE (IQ motif containing E)
- CORO2B (coronin 2B)
- DNAH8 (dynein axonemal heavy chain 8)
- WDR72 (WD repeat domain 72)
- GPR179 (G protein-coupled receptor 179)
- ANO8 (anoctamin 8)
- CHKB (choline kinase beta)
- KCNJ1 (potassium inwardly rectifying channel subfamily J member 1)
- SLC16A9 (solute carrier family 16 member 9)
- NDUFAF5 (NADH:ubiquinone oxidoreductase complex assembly factor 5)
- OR5H14 (olfactory receptor family 5 subfamily H member 14)
- CLCNKB (chloride voltage-gated channel Kb)
- QDPR (quinoid dihydropteridine reductase)
- COL4A3 (collagen type IV alpha 3 chain)
- SACK1G (scaffolding CK1 anchoring protein G)
- COL4A5 (collagen type IV alpha 5 chain)
- SLC22A4 (solute carrier family 22 member 4)
- BCAS3 (BCAS3 microtubule associated cell migration factor)
- XDH (xanthine dehydrogenase)
- HPRT1 (hypoxanthine phosphoribosyltransferase 1)
- MEGF6 (multiple EGF like domains 6)
- AHCY (adenosylhomocysteinase)
- SLC22A2 (solute carrier family 22 member 2)
- SLC2A2 (solute carrier family 2 member 2)
- GATM (glycine amidinotransferase)
- MTFMT (mitochondrial methionyl-tRNA formyltransferase)
- ACE (angiotensin I converting enzyme)
- SLC38A7 (solute carrier family 38 member 7)
- NPHS2 (NPHS2 stomatin family member, podocin)
- CLPS (colipase)
- SLC6A15 (solute carrier family 6 member 15)
- SLC7A1 (solute carrier family 7 member 1)
- OAT (ornithine aminotransferase)
- MYH9 (myosin heavy chain 9)
- SLC27A2 (solute carrier family 27 member 2)
- AQP1 (aquaporin 1 (Colton blood group))
- GPRC5C (G protein-coupled receptor class C group 5 member C)
- ALDH16A1 (aldehyde dehydrogenase 16 family member A1)
- AOX1 (aldehyde oxidase 1)
- AVP (arginine vasopressin)
- CST3 (cystatin C)
- COL4A4 (collagen type IV alpha 4 chain)
- SLC4A4 (solute carrier family 4 member 4)
- NUTM2F (NUT family member 2F)
- AGXT2 (alanine--glyoxylate aminotransferase 2)
- LAP3 (leucine aminopeptidase 3)
- SLC25A15 (solute carrier family 25 member 15)
- ASS1 (argininosuccinate synthase 1)
- TEX30 (testis expressed 30)
- APOL1 (apolipoprotein L1)
- FAM20A (FAM20A golgi associated secretory pathway pseudokinase)
- APC2 (APC regulator of Wnt signaling pathway 2)
- DGCR2 (DiGeorge syndrome critical region gene 2)
- SLC14A2 (solute carrier family 14 member 2)
- ITGA10 (integrin subunit alpha 10)
- HMGCL (3-hydroxy-3-methylglutaryl-CoA lyase)
- SLC5A2 (solute carrier family 5 member 2)
- DOK7 (docking protein 7)
- ZNF324 (zinc finger protein 324)
- SLC5A1 (solute carrier family 5 member 1)
- ETFB (electron transfer flavoprotein subunit beta)
- ABCA4 (ATP binding cassette subfamily A member 4)
- TYR (tyrosinase)
- MOCS2 (molybdenum cofactor synthesis 2)
- GCDH (glutaryl-CoA dehydrogenase)
- MMADHC (metabolism of cobalamin associated D)
